MP:0004769 abnormal synaptic vesicle morphology
Mus musculus, Enrichr library MGI Mammalian Phenotype 2017

Set type: genes associated with a phenotype

Genes (17):
- Lrrtm1 (leucine rich repeat transmembrane neuronal 1)
- Clcn3 (chloride channel, voltage-sensitive 3)
- Ap1s2 (adaptor-related protein complex 1, sigma 2 subunit)
- Unc13a (unc-13 homolog A)
- Slc17a6 (solute carrier family 17 (sodium-dependent inorganic phosphate cotransporter), member 6)
- Fgf7 (fibroblast growth factor 7)
- Fgf22 (fibroblast growth factor 22)
- Cacng2 (calcium channel, voltage-dependent, gamma subunit 2)
- Slc18a2 (solute carrier family 18 (vesicular monoamine), member 2)
- Ap3m2 (adaptor-related protein complex 3, mu 2 subunit)
- Col13a1 (collagen, type XIII, alpha 1)
- Camk2a (calcium/calmodulin-dependent protein kinase II alpha)
- Apoe (apolipoprotein E)
- Madd (MAP-kinase activating death domain)
- Snap91 (synaptosomal-associated protein 91)
- Dnm1 (dynamin 1)
- Pacsin1 (protein kinase C and casein kinase substrate in neurons 1)
